Organism: Rattus norvegicus
Source: Gene Ontology annotations
Aspect: molecular function
Evidence codes: IBA biological aspect of ancestor; IEA electronic annotation; ISO sequence orthology; ISS sequence or structural similarity

Genes annotated directly (6):
- Blm (BLM RecQ like helicase): enables, IEA; ISO
- Dhx36 (DEAH-box helicase 36): enables, ISS; IBA; IEA; ISO
- Lonp1 (lon peptidase 1, mitochondrial): enables, IEA; ISO
- Nme2 (NME/NM23 nucleoside diphosphate kinase 2): enables, ISS; ISO
- Pif1 (PIF1 5'-to-3' DNA helicase): enables, IEA
- Rad50 (RAD50 double strand break repair protein): enables, IBA

Genes annotated directly: enables, ISO (4):
Cnbp, Ddx11, Wrn, Xrn1

GO term: G-quadruplex DNA binding
Binding to G-quadruplex DNA structures, in which groups of four guanines adopt a flat, cyclic Hoogsteen hydrogen-bonding arrangement known as a guanine tetrad. The stacking of guanine tetrads results in G-quadruplex DNA structures. G-quadruplex DNA can form under physiological conditions from some G-rich sequences, such as those found in telomeres, immunoglobulin switch regions, gene promoters, fragile X repeats, and the dimerization domain in the human immunodeficiency virus (HIV) genome.
Identifier: GO:0051880
Synonyms: G quadruplex DNA binding; G quartet DNA binding; G-DNA binding; G-quartet DNA binding; quadruplex DNA binding; tetraplex DNA binding
Parent terms: is a DNA binding
Child terms with annotated genes: telomeric G-quadruplex DNA binding (2)
